inositol hexakisphosphate kinase activity
Candida albicans SC5314, Gene Ontology annotations

Catalysis of the reaction: ATP + 1D-myo-inositol hexakisphosphate = ADP + diphospho-1D-myo-inositol-pentakisphosphate. The isomeric configuration of diphospho-1D-myo-inositol-pentakisphosphate (PP-IP5) is unknown.

Identifier: GO:0000828
Synonyms: IP6 kinase
Parent terms: is a phosphotransferase activity, phosphate group as acceptor; is a inositol phosphate kinase activity
Aspect: molecular function
Evidence codes: IBA biological aspect of ancestor; IEA electronic annotation

Genes annotated directly (1):
- VIP1: enables, IEA; IBA
